Compound: PD231108
Species: Homo sapiens
Database: Probes & Drugs

Targets (4):
- HTT (huntingtin): biochemical pActivity 4.9
- MAPK1 (mitogen-activated protein kinase 1): biochemical pActivity 5.5
- MAPT (microtubule associated protein tau): biochemical pActivity 4.4
- TP53 (tumor protein p53): biochemical pActivity 4.65
